Organism: Mus musculus
Source: Mouse Genome Informatics, Mammalian Phenotype annotations of single-gene genotypes

Genes whose perturbation gives this phenotype (40):
- Il4 (interleukin 4): Il4<tm1Nnt>/Il4<tm1Nnt> PMID:10878379; Il4<tm1Kopf>/Il4<tm1Kopf> PMID:8384701
- Fos (Fos proto-oncogene, AP-1 transcription factor subunit): Fos<tm3.1Wag>/Fos<tm3.1Wag> PMID:21119595; Fos<tm4.1Wag>/Fos<tm4.1Wag> PMID:21119595; Fos<tm5.1Wag>/Fos<tm5.1Wag> PMID:21119595
- Adora2b (adenosine A2b receptor): Adora2b<tm1Kra>/Adora2b<tm1Kra> PMID:16823489; Adora2b<tm1Dgen>/Adora2b<tm1Dgen> PMID:17525287
- Tigit (T cell immunoreceptor with Ig and ITIM domains): Tigit<tm1Sdl>/Tigit<tm1Sdl> PMID:21199897
- Cd19 (CD19 antigen): Cd19<tm1Tft>/Cd19<tm1Tft> PMID:16507897
- Clec4e (C-type lectin domain family 4, member e): Clec4e<tm1Tks>/Clec4e<tm1Tks> PMID:19171887
- Fcer1g (Fc receptor, IgE, high affinity I, gamma polypeptide): Fcer1g<tm1Rav>/Fcer1g<tm1Rav> PMID:20493731
- Il20rb (interleukin 20 receptor beta): Il20rb<tm1Uwe>/Il20rb<tm1Uwe> PMID:19124723
- Siglec1 (sialic acid binding Ig-like lectin 1, sialoadhesin): Siglec1<tm1Croc>/Siglec1<tm1Croc> PMID:22851711
- Dusp4 (dual specificity phosphatase 4): Dusp4<tm1Plev>/Dusp4<tm1Plev> PMID:21085614
- Col10a1 (collagen, type X, alpha 1): Col10a1<tm1Ksec>/Col10a1<tm1Ksec> PMID:22692895
- Lpar2 (lysophosphatidic acid receptor 2): Lpar2<tm1Dgen>/Lpar2<tm1Dgen> PMID:22427635
- Il19 (interleukin 19): Il19<tm2Vlcg>/Il19<tm2Vlcg> PMID:25794104
- Lif (leukemia inhibitory factor): Lif<tm1Stw>/Lif<tm1Stw> PMID:15702085
- Tcra-J (T cell receptor alpha, joining region): Tcra-J<tm1Tgi>/Tcra-J<tm1Tgi> PMID:22346732
- Il17rb (interleukin 17 receptor B): Il17rb<tm1Tgi>/Il17rb<tm1Tgi> PMID:22346732
- Clec4n (C-type lectin domain family 4, member n): Clec4n<tm1Yiw>/Clec4n<tm1Yiw> PMID:20493731
- Card9 (caspase recruitment domain family, member 9): Card9<tm1Tks>/Card9<tm1Tks> PMID:20493731
- Il13 (interleukin 13): Il13<tm1.1Anjm>/Il13<tm1.1Anjm> PMID:9768762; Il13<tm2Anjm>/Il13<tm2Anjm> PMID:9768762
- Ccr1 (C-C motif chemokine receptor 1): Ccr1<tm1Cge>/Ccr1<tm1Cge> PMID:15557190
- Sash3 (SAM and SH3 domain containing 3): Sash3<tm1Hlz>/Sash3<tm1Hlz> PMID:16227612
- Hdac6 (histone deacetylase 6): Hdac6<tm1.1Pmt>/Hdac6<tm1.1Pmt> PMID:24747960
- Tnfrsf14 (tumor necrosis factor receptor superfamily, member 14 (herpesvirus entry mediator)): Tnfrsf14<tm1Csj>/Tnfrsf14<tm1Csj> PMID:21347711
- Ifng (interferon gamma): Ifng<tm1Ts>/Ifng<tm1Ts> PMID:10878379
- Nfil3 (nuclear factor, interleukin 3, regulated): Nfil3<tm1.1Kubo>/Nfil3<tm1.1Kubo> PMID:21460847
- Ccr4 (C-C motif chemokine receptor 4): Ccr4<tm1Pwr>/Ccr4<tm1Pwr> PMID:12154006
- Tlr4 (toll-like receptor 4): Tlr4<lps-del>/Tlr4<lps-del> PMID:17525287
- Ccr6 (C-C motif chemokine receptor 6): Ccr6<tm1Lira>/Ccr6<tm1Lira> PMID:17694574
- Adora2a (adenosine A2a receptor): Adora2a<tm1Map>/Adora2a<tm1Map> PMID:17525287
- Tnfsf12 (tumor necrosis factor (ligand) superfamily, member 12): Tnfsf12<tm1Ash>/Tnfsf12<tm1Ash> PMID:16325585
- Orai1 (ORAI calcium release-activated calcium modulator 1): Orai1<tm1Rao>/Orai1<tm1Rao> PMID:18591248
- Ebi3 (Epstein-Barr virus induced gene 3): Ebi3<Gt716Lex>/Ebi3<Gt716Lex> PMID:23102608
- Icosl (icos ligand): Icosl<tm1Kplm>/Icosl<tm1Kplm> PMID:12714510
- Tnfsf14 (tumor necrosis factor (ligand) superfamily, member 14): Tnfsf14<tm1Kpf>/Tnfsf14<tm1Kpf> PMID:12070288
- Peli1 (pellino 1): Peli1<tm1.1Arte>/Peli1<tm1.1Arte> PMID:22902624
- Tlr2 (toll-like receptor 2): Tlr2<tm1Kir>/Tlr2<tm1Kir> PMID:11751980
- Sdc1 (syndecan 1): Sdc1<tm1Cma>/Sdc1<tm1Cma> PMID:16495570
- Il4ra (interleukin 4 receptor, alpha): Il4ra<tm1Sz>/Il4ra<tm1Sz> PMID:9380721
- Myd88 (myeloid differentiation primary response gene 88): Myd88<tm1Hlz>/Myd88<tm1Hlz> PMID:22586041
- Tnfsf13 (tumor necrosis factor (ligand) superfamily, member 13): Tnfsf13<tm1Pod>/Tnfsf13<tm1Pod> PMID:19016524

Phenotype: decreased interleukin-10 secretion
reduction in the production or release of a cytokine produced by a variety of cell types, including T-cells, monocytes, dendritic cells and epithelial cells that exerts a variety of effects on immunoregulation and inflammation
Identifier: MP:0008661
Synonyms: decreased CSIF-10 secretion; decreased cytokine synthesis inhibitory factor secretion; decreased IL-10 secretion; decreased IL10 secretion; reduced CSIF-10 secretion; reduced cytokine synthesis inhibitory factor secretion
Parent terms: is a abnormal interleukin-10 secretion
